Gene list: sulfur compound transport
Species: Homo sapiens
Database: Harmonizome dataset GO Biological Process Annotations 2025
Description: The directed movement of compounds that contain sulfur, out of or within a cell, or between cells, by means of some agent such as a transporter or pore. (Gene Ontology, GO_0072348)
Link: http://amigo.geneontology.org/amigo/term/GO:0072348
Set type: biological process
Association: gene-biological process associations from curated gene annotations
Measurement: association by literature curation

Genes (26):
ABCG2, MGST1, NHERF1, RACGAP1, SLC13A1, SLC13A4, SLC19A2, SLC19A3, SLC22A1, SLC25A10, SLC25A26, SLC26A1, SLC26A11, SLC26A2, SLC26A3, SLC26A4, SLC26A5, SLC26A6, SLC26A7, SLC26A8, SLC26A9, SLC27A1, SLC35B2, SLC35B3, SLC35F3,
SLC5A6
